Organism: Mus musculus
Source: Gene Ontology annotations
Aspect: biological process
Evidence codes: IDA direct assay; IEA electronic annotation; IMP mutant phenotype; ISO sequence orthology

Genes annotated directly (8):
- Impdh1 (inosine monophosphate dehydrogenase 1): involved in, IMP PMID:12944494
- Gart (phosphoribosylglycinamide formyltransferase): involved in, IDA PMID:8299947; IEA; ISO PMID:2183217
- Atic (5-aminoimidazole-4-carboxamide ribonucleotide formyltransferase/IMP cyclohydrolase): involved in, IMP PMID:26144885; IEA; ISO PMID:26588576
- Paics (phosphoribosylaminoimidazole carboxylase, phosphoribosylaminoribosylaminoimidazole, succinocarboxamide synthetase): involved in, IEA; ISO PMID:27590927
- Ppat (phosphoribosyl pyrophosphate amidotransferase): involved in, IDA PMID:6327016
- Impdh2 (inosine monophosphate dehydrogenase 2): involved in, IMP PMID:12944494
- Pfas (phosphoribosylformylglycinamidine synthase (FGAR amidotransferase)): involved in, IEA; ISO PMID:27590927
- Adsl (adenylosuccinate lyase): involved in, IMP PMID:6480832

GO term: 'de novo' XMP biosynthetic process
The chemical reactions and pathways resulting in the formation of XMP, xanthosine monophosphate, from simpler precursors.
Identifier: GO:0097294
Synonyms: 'de novo' XMP anabolism; 'de novo' XMP biosynthesis; 'de novo' XMP formation; 'de novo' XMP synthesis
Parent terms: is a XMP biosynthetic process
